# AL590762.11

Organism: Homo sapiens
Source: miEAA, NPInter mature

microRNAs (2):
hsa-miR-370-3p hsa-miR-6893-3p
